Transcription factor: Cbfa2t3 (CBFA2/RUNX1 translocation partner 3)
Organism: Mus musculus
Source: TFLink, small- and large-scale evidence

Targets (22):
- Epb42 (erythrocyte membrane protein band 4.2)
- Ctse (cathepsin E)
- Art4 (ADP-ribosyltransferase 4)
- Ccrl2 (C-C motif chemokine receptor-like 2)
- Tal1 (T cell acute lymphocytic leukemia 1)
- Arrb1 (arrestin, beta 1)
- Tmcc2 (transmembrane and coiled-coil domains 2)
- Cbfa2t3 (CBFA2/RUNX1 translocation partner 3)
- Hycc1 (hyccin PI4KA lipid kinase complex subunit 1)
- Gm826 (predicted gene 826)
- Akap13 (A kinase anchor protein 13)
- Hhex (hematopoietically expressed homeobox)
- Tmem86b (transmembrane protein 86B)
- Uba7 (ubiquitin-like modifier activating enzyme 7)
- Itga2b (integrin alpha 2b)
- Gm20661
- Slfn14 (schlafen 14)
- Vangl1 (VANGL planar cell polarity 1)
- Runx1t1 (RUNX1 translocation partner 1)
- Mylk3 (myosin light chain kinase 3)
- Rbp2 (retinol binding protein 2, cellular)
- Wnk4 (WNK lysine deficient protein kinase 4)
